Organism: Homo sapiens
Source: MSigDB 2026.2.Hs, GO biological process

Members (41):
USP38 TTC36 N4BP1 HFE PANO1 PARK7 CBX4 DDRGK1 STK33 OGT USP26 CSNK2B KLHL40 BAG5 USP7 MAP1A PHF20L1 TLK2 CSNK2A2 UBXN1 CSNK2A1 WAC TRIM39 CCAR2 HSP90AB1
CAMLG FBXO32 STYX UCHL5 BAG6 USP9X RYBP TAF9 USP5 ARHGAP5-AS1 KAT2A EIF3H GIPC1 RPL11 NOP53 FHIT

Gene list: GOBP_NEGATIVE_REGULATION_OF_PROTEASOMAL_UBIQUITIN_DEPENDENT_PROTEIN_CATABOLIC_PROCESS
negative regulation of proteasomal ubiquitin-dependent protein catabolic process
Exact source: GO:0032435
